microRNA set: positive regulation of vitamin D receptor signaling pathway (GO:0070564)
Species: Mus musculus
Database: miEAA, GO Annotations indirect mature

microRNAs (19):
- mmu-miR-1187
- mmu-miR-1198-5p
- mmu-miR-129-5p
- mmu-miR-297a-5p
- mmu-miR-297b-5p
- mmu-miR-297c-5p
- mmu-miR-298-5p
- mmu-miR-34b-5p
- mmu-miR-377-3p
- mmu-miR-466a-5p
- mmu-miR-466d-5p
- mmu-miR-466e-5p
- mmu-miR-466i-5p
- mmu-miR-466k
- mmu-miR-466l-5p
- mmu-miR-466p-5p
- mmu-miR-511-3p
- mmu-miR-675-3p
- mmu-miR-7b-5p
